SPINT2
Homo sapiens, miEAA, miRTarBase mature

microRNAs (9):
- hsa-miR-3182
- hsa-miR-421
- hsa-miR-4272
- hsa-miR-4677-3p
- hsa-miR-4679
- hsa-miR-505-3p
- hsa-miR-539-5p
- hsa-miR-583
- hsa-miR-7159-5p
